Organism: Mus musculus
Source: DoRothEA
Confidence scale: A (highest, curated) to E (lowest, predicted from motifs or co-expression)

Confidence C, positive mode of regulation (53):
- Actb (actin, beta)
- Adgrb2 (adhesion G protein-coupled receptor B2)
- Adss1 (adenylosuccinate synthase 1)
- Anks6 (ankyrin repeat and sterile alpha motif domain containing 6)
- Atg16l2 (autophagy related 16 like 2)
- Cabin1 (calcineurin binding protein 1)
- Cacna1h (calcium channel, voltage-dependent, T type, alpha 1H subunit)
- Cbx4 (chromobox 4)
- Cbx8 (chromobox 8)
- Cdh24 (cadherin-like 24)
- Chd5 (chromodomain helicase DNA binding protein 5)
- Col13a1 (collagen, type XIII, alpha 1)
- Col27a1 (collagen, type XXVII, alpha 1)
- Coxfa4l2 (cytochrome c oxidase associated subunit FA4L2)
- Crip2 (cysteine rich protein 2)
- Csk (c-src tyrosine kinase)
- Ctbp1 (C-terminal binding protein 1)
- Dgkz (diacylglycerol kinase zeta)
- Diaph1 (diaphanous related formin 1)
- Fibcd1 (fibrinogen C domain containing 1)
- Flt3l (FMS-like tyrosine kinase 3 ligand)
- Gad1 (glutamate decarboxylase 1)
- Gbx1 (gastrulation brain homeobox 1)
- Gnai2 (G protein subunit alpha i2)
- Igdcc4 (immunoglobulin superfamily, DCC subclass, member 4)
- Inka2 (inka box actin regulator 2)
- Jag2 (jagged 2)
- Kcnip3 (Kv channel interacting protein 3, calsenilin)
- Kcnt1 (potassium channel, subfamily T, member 1)
- Lzts2 (leucine zipper, putative tumor suppressor 2)
- Mapk8ip3 (mitogen-activated protein kinase 8 interacting protein 3)
- Mast1 (microtubule associated serine/threonine kinase 1)
- Mib1 (MIB E3 ubiquitin protein ligase 1)
- Nelfa (negative elongation factor complex member A, Whsc2)
- Nfe2l2 (nuclear factor, erythroid derived 2, like 2)
- Nhsl3 (NHS like 3)
- Nrarp (Notch-regulated ankyrin repeat protein)
- Nrxn2 (neurexin II)
- Piezo1 (piezo-type mechanosensitive ion channel component 1)
- Pim1 (Pim1, proto-oncogene, serine/threonine kinase)
- Plekhg5 (pleckstrin homology and RhoGEF domain containing G5)
- Ppm1f (protein phosphatase 1F (PP2C domain containing))
- Pura (purine rich element binding protein A)
- Pxn (paxillin)
- Radil (Ras association and DIL domains)
- Ror2 (receptor tyrosine kinase-like orphan receptor 2)
- Speg (SPEG complex locus)
- Svil (supervillin)
- Tbc1d14 (TBC1 domain family, member 14)
- Zbtb7a (zinc finger and BTB domain containing 7a)
- Zfp398 (zinc finger protein 398)
- Zfp423 (zinc finger protein 423)
- Zmiz1 (zinc finger, MIZ-type containing 1)

Transcription factor: Ctcfl (CCCTC-binding factor like)
